# PhnR-2 iModulon

Organism: Pseudomonas aeruginosa PAO1
Source: iModulonDB, dataset precise411
Method: independent component analysis of an RNA expression compendium
Expression variance explained: 0.21%

Member genes:
- vreA (PA0674): hypothetical protein [Inorganic ion transport and metabolism]
- vreI (PA0675): ECF sigma factor VreI [Transcription]
- sdsA1 (PA0740): SDS hydrolase SdsA1 [Secondary metabolites biosynthesis, transport, and catabolism]
- PA0842: glycosyl transferase family protein [Cell wall/membrane/envelope biogenesis]
- PA1345: hypothetical protein [Coenzyme transport and metabolism]
- PA1606: hypothetical protein [Function unknown]
- kdpF (PA1632): potassium-transporting ATPase subunit F
- kdpA (PA1633): potassium-transporting ATPase subunit A [Inorganic ion transport and metabolism]
- kdpB (PA1634): potassium-transporting ATPase subunit B [Inorganic ion transport and metabolism]
- kdpC (PA1635): potassium-transporting ATPase subunit C [Inorganic ion transport and metabolism]
- kdpD (PA1636): two-component sensor KdpD [Signal transduction mechanisms]
- kdpE (PA1637): two-component response regulator KdpE [Transcription]
- PA2428: hypothetical protein [Function unknown]
- PA2548: hypothetical protein [Cell wall/membrane/envelope biogenesis]
- PA2803: hypothetical protein [Function unknown]
- PA2804: hypothetical protein [Function unknown]
- PA2881: two-component response regulator [Signal transduction mechanisms]
- PA2882: two-component sensor [Signal transduction mechanisms]
- PA3219: hypothetical protein [Function unknown]
- PA3258: hypothetical protein [Signal transduction mechanisms]
- PA3273: hypothetical protein
- oprP (PA3279): phosphate-specific outer membrane porin OprP [Inorganic ion transport and metabolism]
- oprO (PA3280): pyrophosphate-specific outer membrane porin OprO [Inorganic ion transport and metabolism]
- phoA (PA3296): alkaline phosphatase [Inorganic ion transport and metabolism]
- PA3379: carbon-phosphorus lyase complex subunit [Inorganic ion transport and metabolism]
- PA3380: hypothetical protein [Inorganic ion transport and metabolism]
- phnF (PA3381): transcriptional regulator [Transcription]
- phnE (PA3382): phosphonate transporter PhnE [Inorganic ion transport and metabolism]
- PA3383: phosphonate ABC transporter substrate-binding protein [Inorganic ion transport and metabolism]
- phnC (PA3384): phosphonate ABC transporter ATP-binding protein [Inorganic ion transport and metabolism]
- PA4774: hypothetical protein [Amino acid transport and metabolism]
- phoB (PA5360): two-component response regulator PhoB [Transcription]
- phoU (PA5365): phosphate uptake regulatory protein PhoU [Inorganic ion transport and metabolism]
- pstB (PA5366): phosphate ABC transporter ATP-binding protein [Inorganic ion transport and metabolism]
- pstA (PA5367): phosphate ABC transporter permease [Inorganic ion transport and metabolism]
- pstC (PA5368): phosphate ABC transporter permease [Inorganic ion transport and metabolism]
- pstS (PA5369): phosphate ABC transporter substrate-binding protein [Inorganic ion transport and metabolism]

Regulator: PhnF or PhnR
Function: Phosphate transport
Category: Metal Homeostasis
Overlap with the known regulon: precision 14%, recall 22%
